Organism: Mus musculus
Source: MouseCyc, ConsensusPathDB

Genes (8):
Mccc1, Mccc2, Hmgcll1, Ivd, Bcat2, Hmgcl, Auh, Bcat1

Pathway: leucine degradation I
